Set: hsa-miR-4693-5p
Species: Homo sapiens
Database: Harmonizome dataset TargetScan Predicted Conserved microRNA Targets
Link: http://www.targetscan.org/cgi-bin/targetscan/vert_70/targetscan.cgi?mirg=hsa-miR-4693-5p
Set type: microRNA
Association: target gene-microRNA associations predicted using conserved miRNA seed sequences
Measurement: association by computational motif search

Genes (280):
KLHL36, NPTX1, CRIPTO, BACE1, VWC2, NR3C1, IGFBP1, ARFGAP3, HRAS, CHD1, BPNT1, APC, PCDH8, ARHGEF7, CCDC198, PPM1D, GLRA3, TACC1, JAKMIP3, KLF5, GALK2, NHLRC2, NLGN4X, PPFIBP2, UNC119B,
PPFIA1, OSBPL6, PPP2R5B, RAD51D, KAT6A, FOXP2, PHKA1, FIGNL2, GSK3A, FAM180A, MUC21, SLC71A1, HTR2C, GSKIP, TACR1, SYT1, PCDHAC1, PCDHA6, PCDHA1, PCDHA3, PCDHA2, PCDHA7, LSM14A, PCDHA4, PCDHA5,
SLC39A14, PCDHA8, PCDHA10, PCDHA11, PCDHA12, PCDHA13, RGS3, PCDHA9, HAPLN1, PCDHAC2, CHCHD7, EFNB2, OSMR, CDS1, YWHAZ, WDR43, KANK1, PRKAR2B, ZBTB20, SSR3, GRIN3A, ST8SIA3, CCDC85C, ODAD3, ZMYND11,
R3HDM2, ZMYND10, STARD13, EEIG2, CUEDC2, DNAAF9, BAG6, OLA1, PAM, PISD, USP4, ARID4B, UBE2V1, ERO1B, TAOK3, PEDS1-UBE2V1, ZFP36L2, SMAD2, PDK2, SCAMP1, CITED2, PCDH9, CDC42BPA, UBE2B, MED13,
RAB6A, AP3M1, SLC16A2, NLK, RECK, HUNK, ARIH1, SETBP1, ZNF652, SOWAHB, DGKA, BAZ2B, ANKRD34A, FAM76B, KCNA3, MYLK, VCP, SPRY3, FBXW7, SULF1, ADCY2, REEP3, EPB41, DLX1, FLI1,
RPE, RAP1B, ELF2, COL23A1, SNAP25, RANBP10, SLC38A1, MAP3K20, ADGRL2, MMP16, PIN1, CHD2, GCA, ZNF106, SLC12A3, DHX15, C1GALT1, MAPRE2, SUMO3, TLE1, ANKRD27, YIPF6, PKHD1, TIMP3, MAFB,
TMEM65, KLHL2, MN1, KIT, EGR3, SMARCA4, RBFOX2, SPRY2, SSH2, PDE10A, CLDN7, CNTFR, PAFAH1B1, SEC62, STAG2, SP3, CALN1, ABCA9, RNF169, CAMTA1, LRP1, DDN, LONP2, RET, NRN1,
MAP2, TET3, RAB18, STXBP5L, RAB40C, DENR, REPS2, TFAP2A, BCL11A, NDC1, DACH1, RUNX3, NLN, RHO, LRP6, FOXH1, TENT4B, ERLIN1, REEP1, ARL4C, GPR65, FOXP1, GAS2L1, RELN, PURA,
TMEM161B, SYNPO2, ASXL1, SNX13, RALGPS1, PTPRQ, ANO1, PPP2CA, BDNF, SNX9, AFF2, BEND3, WBP1L, SLC38A9, ZBTB10, BRWD3, CEP41, DPYSL5, CDC27, RANBP17, NANOS1, TMEM123, PBX1, YAF2, BICD2,
SCN2A, TENM1, PEG3, CDK16, SPOCK1, ZNF148, BNC2, UBQLN2, KDM7A, KPNA4, IPO9, SCN9A, KIAA0040, BEND4, JMY, CNP, RAI14, NF1, SLC1A2, TMPPE, RAB3B, ANK1, BACH2, CAMK2D, ZC3H12C,
RPRD1A, TNRC6B, MBNL3, LIN7C, INO80D, PRKCA, MIER3, TLK1, SBK1, SEPTIN11, ZIC1, PURB, ESR1, SLC2A13, CNOT6L, MAPKBP1, LPGAT1, NFIB, RHOQ, STX17, ADARB2, SRSF1, ANKRD52, SIAH3, GATC,
IGF2BP1, ZKSCAN2, METTL8, SH3TC2, SORL1
